GO term: Golgi cis cisterna
Species: Rattus norvegicus
Database: Gene Ontology annotations
Description: The Golgi cisterna closest to the endoplasmic reticulum; the first processing compartment through which proteins pass after export from the ER.
Identifier: GO:0000137
Synonyms: Golgi apparatus cis cisterna
Parent terms: is a Golgi cisterna
Child terms with annotated genes: Golgi cis cisterna membrane (4)
Aspect: cellular component
Evidence codes: IBA biological aspect of ancestor; IDA direct assay; IEA electronic annotation; ISO sequence orthology; ISS sequence or structural similarity

Genes annotated directly (11):
- Bet1 (Bet1 golgi vesicular membrane trafficking protein): located in, IDA PMID:14742712
- Gbf1 (golgi brefeldin A resistant guanine nucleotide exchange factor 1): is active in, IBA
- Golga2 (golgin A2): is active in, IBA | located in, IDA PMID:8557739; ISO
- Golga5 (golgin A5): located in, IDA PMID:12656988
- Golt1a (golgi transport 1A): located in, IEA; ISO
- Llgl1 (LLGL scribble cell polarity complex component 1): located in, IDA PMID:21856246
- Lyz2 (lysozyme 2): located in, IDA PMID:9208328
- Necab3 (N-terminal EF-hand calcium binding protein 3): located in, IEA
- Smpd3 (sphingomyelin phosphodiesterase 3): located in, ISO
- Tmem59 (transmembrane protein 59): located in, ISO
- Xylt1 (xylosyltransferase 1): located in, ISS; ISO

Further genes annotated to more specific terms (4):
- Slc30a5 (solute carrier family 30 member 5)
- Slc30a7 (solute carrier family 30 member 7)
- Nsg2 (neuronal vesicle trafficking associated 2)
- Atl1 (atlastin GTPase 1)
